Excitatory Neural Signalling Through 5-HTR 4 and Serotonin
Rattus norvegicus, PathWhiz, Enrichment Map gene sets

Identifier: PW000441
Note: members projected from human orthologs

Genes (6):
- Creb1 (cAMP responsive element binding protein 1)
- Gnb1 (G protein subunit beta 1)
- Gngt1 (G protein subunit gamma transducin 1)
- Htr4 (5-hydroxytryptamine receptor 4)
- Ppp1ca (protein phosphatase 1 catalytic subunit alpha)
- Prkacb (protein kinase cAMP-activated catalytic subunit beta)
